motor neuron disease
Mus musculus, Alliance of Genome Resources disease annotations

A neurodegenerative disease that is located in the motor neurons.

Identifier: DOID:231
Synonyms: familial motor neuron disease; Lower Motor Neuron Disease; motor neuron diseases; Motor System Disease; Motor System Diseases; secondary motor neuron disease
Parent terms: is a neurodegenerative disease; is a neuromuscular disease
Child terms with annotated genes: infection-induced acute-onset axonal neuropathy (1); multisystem proteinopathy (1); spinal muscular atrophy (54); progressive bulbar palsy (2); MOTOR NEURON ATROPHY (153)
Evidence codes: IEA electronic annotation; TAS traceable author statement

Associated genes (20):
- Aif1 (allograft inflammatory factor 1): marker via orthology, IEA based on Aif1 (Rno)
- Als2 (alsin Rho guanine nucleotide exchange factor): implicated via orthology, IEA based on ALS2 (Hsa)
- Bscl2 (BSCL2 lipid droplet biogenesis associated, seipin): implicated via orthology, IEA based on BSCL2 (Hsa)
- Chchd10 (coiled-coil-helix-coiled-coil-helix domain containing 10): implicated via orthology, IEA based on chchd10 (Dre)
- Dctn1 (dynactin 1): implicated via orthology, IEA based on DCTN1-p150 (Dme)
- Gstt1 (glutathione S-transferase, theta 1): implicated via orthology, IEA based on GSTT1 (Hsa)
- Htra2 (HtrA serine peptidase 2): implicated via orthology, IEA based on HTRA2 (Hsa)
- Kif5a (kinesin family member 5A): implicated via orthology, IEA based on Khc (Dme)
- Kif5b (kinesin family member 5B): implicated via orthology, IEA based on Khc (Dme)
- Kif5c (kinesin family member 5C): implicated via orthology, IEA based on Khc (Dme)
- Mt3 (metallothionein 3): implicated via orthology, IEA based on Mt3 (Rno)
- Nos1 (nitric oxide synthase 1, neuronal): marker via orthology, IEA based on NOS1 (Hsa)
- Rhot1 (ras homolog family member T1): implicated, TAS (Rhot1<tm1.1Jmsu>) PMID:25136135
- Sod1 (superoxide dismutase 1, soluble): implicated via orthology, IEA based on SOD1 (Hsa)
- Tardbp (TAR DNA binding protein): implicated via orthology, IEA based on TARDBP (Hsa)
- Vapa (vesicle-associated membrane protein, associated protein A): implicated via orthology, IEA based on Vap33 (Dme)
- Vapb (vesicle-associated membrane protein, associated protein B and C): implicated via orthology, IEA based on Vap33 (Dme)
- Vps54 (VPS54 GARP complex subunit): implicated via orthology, IEA based on scat (Dme)
- Vwa1 (von Willebrand factor A domain containing 1): implicated via orthology, IEA based on vwa1 (Dre)
- Wrap53 (WD repeat containing, antisense to Trp53): implicated via orthology, IEA based on WDR79 (Dme)

Further genes annotated to more specific terms (187):
Ewsr1, Ubqln3, Pgf, Nars1, Mmp1a, C9orf72, Hexb, Ang3, Dync1h1, Rara, Epg5, Bcl2l1, Ubqln5, Trpm7, Hspb2, Pfn4, Ubqln4, Nek8, Gsto2, Ubqln1, Fbxo38, Sord, Ptgs2, Gemin2, Nek9,
Rcc1, Pon2, Slc5a7, Dnajb2, Kif20a, Mmp2, Yars1, Bptf, Sod2, Vcp, Tuba1c, Ighmbp2, Msi1, Chmp2b, Hmgb1, Tuba1b, Atp13a5, App, Ddx20, Smn1, Ankrd1, Optn, Prph, Sigmar1, Aox1,
Hnrnpab, Wars1, Itpr2, Mtrex, Lrp12, Vrk1, Vdr, Nefm, Gars1, Chchd2, Coq7, Apoe, Atp7a, Nefl, Dll1, Zfp106, Txnrd1, Trpv4, Reep1, Kif1b, Tuba3b, Tbk1, Atp13a3, Cryab, Emilin1,
Ss18l1, Gsto1, Got1, Des, Itih4, Fig4, Chmp2a, Atp13a2, Slc1a2, Mstn, Psmc4, Erbb4, Bicd1, Jag2, Jag1, Ang4, Ppargc1a, Atp7b, Ubqln2, Sarm1, Uba1, Keap1, C5ar1, Tuba3a, Rtn2,
Eif2ak2, Msi2, Adarb1, Nefh, Atp13a4, Sqstm1, Ang2, Serpinf1, Tubal3, Bag3, Sptan1, Ang5, Ang6, Als2cl, Plekhg5, Hspb3, Tial1, Psmb1, Ccr2, Nek1, Pcdha9, Tuba1a, Nr1d2, Ar, Atxn2,
Lcn2, Slc52a2, Kcnj10, Ptprz1, Hspb1, Sncg, Slc52a3, Mmp1b, Hnrnpa2b1, Syt13, Ccs, Gsk3b, Epo, Hnrnpa1, Setx, Anxa7, Dpp6, Bicd2, Rapgef2, Spg11, Aqp4, Fus, Unc13a, Atxn2l, Hspb8,
Pon3, Golt1b, Matr3, Anxa11, Pfn1, Nr1d1, Mthfr, Hdac4, Grn, Lrrk2, Cryaa, Ang, Igf1r, Nrg1, Nfe2l2, Stmn2, Gdnf, Psmc5, Tuba8, Ubqlnl, mt-Nd6, Asah1, Sptlc1, Dll4, Igf2r,
Mmp9, Kdr, Map4, C3, Tuba4a, Slc11a2, Tia1, Vegfa, Gsk3a, Taf15, Tfam, Golt1a
